# mmu-miR-6973a-3p

Organism: Mus musculus
Source: DIANA-TarBase v9

Targets supported by HITS-CLIP (2):
- Ddx3y (DEAD box helicase 3, Y-linked)
- Snx17 (sorting nexin 17)
